# inorganic cation transmembrane transport

Organism: Homo sapiens
Source: miEAA, miRPathDB GO Biological process mature

microRNAs (6):
hsa-miR-196b-5p, hsa-miR-200c-3p, hsa-miR-205-5p, hsa-miR-21-5p, hsa-miR-451a, hsa-miR-4670-5p
